Organism: Homo sapiens
Source: Human Phenotype Ontology gene annotations
Further genes annotated only to more specific terms: 1551

Genes with this phenotype in their diseases (37):
- ERCC5 (ERCC excision repair 5, endonuclease): COFS syndrome (ORPHA:1466, very frequent)
- IRF6 (interferon regulatory factor 6): Cleft lip and alveolus (ORPHA:141291, frequent)
- GRIP1 (glutamate receptor interacting protein 1): Fraser syndrome (ORPHA:2052, frequent)
- PIK3R2 (phosphoinositide-3-kinase regulatory subunit 2): Megalencephaly-polymicrogyria-postaxial polydactyly-hydrocephalus syndrome (ORPHA:83473, frequent)
- NKX2-5 (NK2 homeobox 5): Tetralogy of Fallot (ORPHA:3303, very frequent)
- ERCC6 (ERCC excision repair 6, chromatin remodeling factor): COFS syndrome (ORPHA:1466, very frequent)
- FLT4 (fms related receptor tyrosine kinase 4): Tetralogy of Fallot (ORPHA:3303, very frequent)
- KDR (kinase insert domain receptor): Tetralogy of Fallot (ORPHA:3303, very frequent)
- CCND2 (cyclin D2): Megalencephaly-polymicrogyria-postaxial polydactyly-hydrocephalus syndrome (ORPHA:83473, frequent)
- GJA5 (gap junction protein alpha 5): Tetralogy of Fallot (ORPHA:3303, very frequent)
- AKT3 (AKT serine/threonine kinase 3): Megalencephaly-polymicrogyria-postaxial polydactyly-hydrocephalus syndrome (ORPHA:83473, frequent)
- GATA6 (GATA binding protein 6): Tetralogy of Fallot (ORPHA:3303, very frequent)
- COLEC11 (collectin subfamily member 11): 3MC syndrome (ORPHA:293843, occasional)
- LSS (lanosterol synthase): Alopecia-intellectual disability syndrome (ORPHA:2850, occasional)
- AHSG (alpha 2-HS glycoprotein): Alopecia-intellectual disability syndrome (ORPHA:2850, occasional)
- GATA4 (GATA binding protein 4): Tetralogy of Fallot (ORPHA:3303, very frequent)
- ITGB6 (integrin subunit beta 6): Alopecia-intellectual disability syndrome (ORPHA:2850, occasional)
- ERCC2 (ERCC excision repair 2, TFIIH core complex helicase subunit): COFS syndrome (ORPHA:1466, very frequent)
- TP63 (tumor protein p63): Cleft lip and alveolus (ORPHA:141291, frequent)
- ZFPM2 (zinc finger protein, FOG family member 2): Tetralogy of Fallot (ORPHA:3303, very frequent)
- NECTIN1 (nectin cell adhesion molecule 1): Cleft lip and alveolus (ORPHA:141291, frequent)
- FREM2 (FRAS1 related extracellular matrix 2): Fraser syndrome (ORPHA:2052, frequent)
- ERCC1 (ERCC excision repair 1, endonuclease non-catalytic subunit): COFS syndrome (ORPHA:1466, very frequent)
- CITED2 (Cbp/p300 interacting transactivator with ED-rich tail 2): Tetralogy of Fallot (ORPHA:3303, very frequent)
- MSX1 (msh homeobox 1): Cleft lip and alveolus (ORPHA:141291, frequent)
- COLEC10 (collectin subfamily member 10): 3MC syndrome (ORPHA:293843, occasional)
- SF3B4 (splicing factor 3b subunit 4): Nager syndrome (ORPHA:245, frequent)
- MCOLN1 (mucolipin TRP cation channel 1): Mucolipidosis type IV (ORPHA:578, occasional)
- GATA5 (GATA binding protein 5): Tetralogy of Fallot (ORPHA:3303, very frequent)
- FRAS1 (Fraser extracellular matrix complex subunit 1): Fraser syndrome (ORPHA:2052, frequent)
- NKX2-6 (NK2 homeobox 6): Tetralogy of Fallot (ORPHA:3303, very frequent)
- MASP1 (MBL associated serine protease 1): 3MC syndrome (ORPHA:293843, occasional)
- TWIST2 (twist family bHLH transcription factor 2): ablepharon macrostomia syndrome (OMIM:200110)
- GDF1 (growth differentiation factor 1): Tetralogy of Fallot (ORPHA:3303, very frequent)
- CHUK (component of inhibitor of nuclear factor kappa B kinase complex): cocoon syndrome (OMIM:613630, 2/2)
- TBX1 (T-box transcription factor 1): Tetralogy of Fallot (ORPHA:3303, very frequent)
- JAG1 (jagged canonical Notch ligand 1): Tetralogy of Fallot (ORPHA:3303, very frequent)

Phenotype: Abnormal nasal morphology
Identifier: HP:0005105
Synonyms: Abnormal nose morphology; Abnormal of morphology of nose; Abnormal of nasal shape; Abnormal of shape of nose
Parent terms: is a Abnormality of the nose
Child terms with annotated genes: Abnormal choanae morphology (138); Slender nose (5); Abnormal nasal septum morphology (27); Abnormal nasal bridge morphology (1082); Abnormal nasal mucosa morphology (88); Wide nose (137); Pear-shaped nose (3); Prominent nose (125); Narrow nose (30); Long nose (46); Short nose (337); Midline defect of the nose (17); Abnormal nostril morphology (527); Aplasia/Hypoplasia involving the nose (132); Abnormal nasal cavity morphology (17); Abnormal nasal skeleton morphology (14); Abnormal external nose morphology (973); Proboscis (21); Abnormal nasal base norphology (31); Fullness of paranasal tissue (2); Pyriform aperture stenosis (1)
